Factor: CDK9 (cyclin dependent kinase 9) (part 3 of 10)
Species: Homo sapiens
Database: GTRD 20.06
Method: at least one ChIP-seq meta-cluster of the factor in the promoter, -1000 to +100 bp from the transcription start site

Bound genes, continued:
ENSG00000236442, JMJD4, DNAAF8, HOXD11, ENSG00000213110, TMEM9, EHMT1, ENSG00000245059, LINC02028, RGS17, LINC00240, AC091182.2, SHLD2, METAP1, BEX2, ESYT3, PKD2L2, ARRB1, ENSG00000262810, SIRPB1, ANO2, NKX2-1, LAMP2, ENSG00000229435, BCL2L14,
RPL7AP8, MYO9B, ENSG00000179277, LOC124900375, NDRG2, ABCA13, ENSG00000256262, SEC63, VRK3, PXN-AS1, CD22, UQCRC2P1, TMEM179B, ENSG00000227905, SLC25A34, UBE2L3, PHKG1, AC073314.1, EPB41L5, ALG10, SNORA21, MIR6795, OTP, AC024884.2, COL17A1,
SLC38A5, POLR2I, OGFOD2, ACAN, ENSG00000268230, C3orf38, ENSG00000226486, RRAD, NEXN, ENSG00000241859, APC, Z99289.3, THBS4, RPS16, WWTR1, ENSG00000241879, AC027088.1, ITPRIP, CLDN3, ENSG00000226149, NDFIP2, AC001226.1, NUTM1, HCN1, ESCO1,
PPTC7, ENSG00000270427, KANK1, CASP6, SYT1, SYT14, CEP70, ENSG00000217488, PPP2R5B, CYP27C1, SMIM9, ENSG00000267173, APBA2, RFX7, METTL22, ADGRL1-AS1, RPS4XP4, MIR6877, RBBP8-AS1, SPRED3, METTL23, FAM228B, RBAKDN, ENSG00000249372, ENSG00000280893,
FIGNL2-DT, ENSG00000250645, ZBTB48, SLC35A3, ENSG00000262402, FCER1G, CNR2, MT-TF, ENSG00000197744, PRICKLE4, AGA, KDM1B, FBXO2, ZNF239, C10orf88B, SEMA3E, UNKL, SKOR1, ZNF638, PSME4, LETM2, ENPP3, RP9P, NSMCE2, TYMSP2,
WDR54, ENSG00000236008, AC012181.1, U2AF1L4, PKNOX2, MIR203A, ENSG00000225675, PTP4A2, IL4, ZNF480, ZCCHC8, ENSG00000224728, KAT6B, ENSG00000235944, LDLRAD1, RSAD1, RASSF7, EIF5B, RAB3IL1, MLXIPL, LSM3, GABRB2, C1QTNF6, ZNF488, LINC00114,
HS6ST1, RNU7-53P, PLA2G15, PMS2CL, MIR4668, RAB11B-AS1, AC127496.6, AC254633.1, NCKAP1, STAMBP, APBB1, LINC02003, SLFN13, AC091544.2, ENSG00000263460, PPP1R1C, RFC5, SEPTIN7P9, ENSG00000256028, LOC105378933, F2R, SYNGR2, ALYREF, MROH5, ENSG00000260101,
HERPUD2-AS1, AC144831.1, LINC00885, APLF, ACVR1C, AHCY, ZNF26, AC120498.9, LUZP1, PEX26, LINC02851, GAR1, MIS12, NOMO1, ENSG00000236382, ENSG00000254114, AL356740.2, CCDC148, ENSG00000235586, AC005332.6, SDHAP4, LUZP2, NECAP2, ENSG00000280426, MIA,
SNORD27, TUBB8, TSPAN11, ANKRD34B, NHLRC1, TCIRG1, ENSG00000168852, SLC25A35, KMT2A, LINC01757, AC012506.3, FAM3C, ENSG00000269307, ENSG00000279877, ENSG00000250910, PPP1R15B, PLOD3, TRAV18, RAB30-DT, ENSG00000268823, AC003986.1, KIF2C, ZNF662, ENSG00000226200, CCKBR,
MAP7-AS1, ADHFE1, AC010761.6, SLC2A4, CD2AP, ZNF615, ENSG00000279865, RTL9, MIR3926-2, PFAS, HNF1A-AS1, LINC00589, RO60, PRPF31, LMO4, XPO7, ENSG00000224366, LINC02983, LPCAT3, ENSG00000227160, KLHDC10, AC092468.1, MTND6P4, ENSG00000248491, ITPR1-DT,
VPS9D1-AS1, MAP3K11, NECAB3, NFXL1, AL049780.2, H2BC26, CAB39, PIKFYVE, AC008125.1, SPATA31J1, AC018645.3, ANK2, DPY19L2P4, FBXL18, CRADD, ARRDC5, PEX16, XIST, HACE1, MLLT6, INHA, LARGE1-AS1, ENSG00000268758, ENSG00000260375, CHPF2,
ASL, RNU5E-1, INTS6L-AS1, AL117378.2, GHET1, ENSG00000279410, APCDD1L, RBM34, AP005899.1, ENSG00000262099, CENPE, ZNF418, ARL6IP6, FGD1, ENSG00000272277, TRPV4, PHF12, ENSG00000278324, ACOX1, CASD1, ATP6V0E1, ENSG00000238123, WASF1, CBX4, CLEC9A,
LINC01231, AL590714.1, NUP93, LTA4H, ENSG00000233792, CD34, ENSG00000279988, ID1, MT-ND5, GCH1, SEC22B, FADS3, FTH1P29, AC005540.1, ZBTB20, ENSG00000257336, AL161938.1, ENSG00000242387, SLC35E4, ZNF274, GOLT1A, APLP1, TCEA2, DNAJC21, SCARNA16,
MANEAL, ENSG00000280226, MRPS11, MATN1-AS1, SPSB4, DENR, IL6, RPSAP40, NUDT3, VDAC1, AC010551.1, GSN-AS1, INO80D, DHODH, CDK5P1, MNS1, CD48, AC131235.3, UTRN, CFAP68, WASH3P, CNOT8, SCNN1A, LINC03015, MPV17L2,
RPS6KA3, LOC105369885, ENSG00000271119, CMTM6, AC078880.4, VWC2, SLCO5A1-AS1, B3GAT3, SEPTIN1, PRIMPOL, ZNF33A, OPRK1, COPB2, EEF1B2, MIR556, MACIR, TAF2, SYT9-AS1, ILK, DCAF17, SLC35H1, ENSG00000261496, ZMAT3, ENSG00000239793, YOD1,
LAMA2, AC011498.3, AP001619.1, WIPF2, SLC1A5, ENSG00000236333, PIM2, CIMIP2A, ENSG00000257252, ENSG00000218175, CLDN22, B3GALT4, ALDOC, SIAH2, ENSG00000277072, SLC24A3, RGS2, MSANTD2-AS1, RILPL1, LOC124900352, UBXN2B, TMEM9B, FAM111A, DMAC2L, LOC107985688,
ENSG00000268533, ICAM5, LOC105372710, SLC17A8, VPS4A, ENSG00000260549, CSH2, SASS6, TMED1, SLC30A3, RNA5SP438, CCDC178, NFATC4, IPPK, ARNT, LINC01450, TSPAN2, TK2, PSD2, ENSG00000259799, AC010913.1, ENSG00000279009, LINC02909, CRTC1, KLHL25,
SUPT20H, FTL, ABCD3, BARD1, C19orf73, ENSG00000279827, ENSG00000273142, NAT16, HIGD2AP1, AGPAT1, ENSG00000255916, BMS1P1, MAP1LC3B2, HTD2, ENSG00000275645, RPL28, SEC61B, LINC01506, ENSG00000236527, RN7SL698P, LINC01363, HMGXB4, AC254629.1, ENSG00000271849, ALKBH5,
MARCHF6-DT, MIF4GD, TNFRSF10A, ENSG00000254027, R3HDM1, DDT, POLR2J3-UPK3BL2, AC242426.3, NAV3, DNASE2, ENSG00000233639, LINC00853, ENSG00000264538, TCF4, HSPA8P15, LINC01816, STOML2, ELANE, ENSG00000255427, TNNT3, ENSG00000277715, CHURC1-FNTB, CILP2, C21orf91, LHX4,
AP3M2, SNORD83A, PKN1, GATA3-AS1, UBASH3B, TMEM161B, ARHGEF2-AS2, DENND2A, AC135782.3, ELOVL2-AS1, HCP5B, PRKCSH, ADAMTS17, ENSG00000133961, WDR17, RANBP17, LOC101928952, FZD9, LOC105375878, RFC1, ZNF624, UBE2D1, TRIM22, HAUS6, ENSG00000224680,
BST2, CHRNA1, H4C7, UBN2, KRT18P29, SIK2, ZFP42, AC007406.1, IZUMO4, RNU6-2, FHIP2B, TDP1, CACTIN, ZYG11B, DNAAF3, PAPOLA, PIP5K1C, POLR2M, LOC127814295, NFX1, SLC25A25, MAP3K14, GRPR, LFNG, MYHAS,
ENSG00000239523, PKM, ENSG00000224505, MIS18BP1, ENSG00000225173, SLC24A4, TACC3, AC006296.1, DUOXA1, VPS35, ARFGEF1, PARP12, SLC44A2, SLC25A29, ENSG00000280554, EIF4A1P4, ADAMTSL4-AS2, ANKDD1A, SPACA6, TWIST1, ENSG00000214534, AC004771.3, AC090617.1, LCMT1, GPATCH11,
MIR1207, C12orf57, C12orf42, BHLHE40-AS1, AC092120.1, NOS1, ZBTB16, RNVU1-18, PNMA2, OLIG3, LPGAT1-AS1, PPP1R10, CAPG, CDH26, ERAL1, NPSR1-AS1, NAV2, SCAT1, MIR3124, EHBP1L1, HOOK1, SLC66A1LP, AVPR1A, MYCL, ENSG00000260774,
AC125613.1, ENSG00000213438, IL9RP2, ENSG00000260641, ENSG00000230555, AL359378.1, LINC02482, RN7SL845P, CAV1, ENSG00000255533, PGBD4, SNORA61, ERBB4, JOSD1, CNDP2, ST8SIA5-DT, SEC24C, C1QL2, ENSG00000224344, CDC42BPB, PTENP1, AC074050.4, IER5L, GPR82, ENSG00000213060,
AC010336.3, SPINK2, SELL, ABITRAM, THAP7-AS1, ZNF566-AS1, ERFE, ENSG00000175170, LEFTY1, LHX9, NKAIN4, LINC02569, SMC1B, SNORD88B, MIR1471, ENSG00000279407, GALNT6, ENSG00000279601, AL161772.1, TKTL1, TNPO3, ENSG00000250448, EDA2R, ENSG00000255358, FDFT1,
NAXD-AS1, ENSG00000279602, ENSG00000233975, ENSG00000272853, SLC38A4-AS1, AC019209.2, ZBTB3, PRIM2, GPRASP1, RGS9, ENSG00000249020, ALOXE3, ZNRF1, AC100778.2, SOX2, ENSG00000250654, BDP1, ENSG00000267120, ENSG00000254780, MBLAC1, TMEM170B, PSAP, ENSG00000254527, POMZP3, MPP3,
D2HGDH, CABIN1, MIR3186, GABRD, ENSG00000256206, CFAP58-DT, AP005210.1, CDK4, RNASEH1, DDIT3, CABCOCO1, UBB, COL15A1, B4GALNT2, ANKRD29, CDIN1, TMIGD3, AC008555.3, JADE2, CAV2-DT, TMEM271, HCG15, AL583722.2, VPS26A, PROS1,
ALG1L9P, TEN1-CDK3, SF3A3, BANK1, MIR4522, ENSG00000255819, SAP18, PRKAG1, TTC39A, TFCP2, MKRN2, MRPS30, UFSP1, ENSG00000213383, SLC49A3, RPL23AP69, MT-RNR1, CHCHD2P1, AL158151.3, AC108134.3, SBNO1-AS1, COPS3, LINC01684, AL157762.1, ENSG00000217801,
BCKDK, ENSG00000217680, PPP2R1A, RGMA, HMGN1P6, KLF14, RPL9P2, WASHC2C, ENSG00000275198, PGS1, AL117379.1, DPF1, ERCC1, ENSG00000258620, DNMBP, ENSG00000216324, POC5, ENSG00000260282, MIR1915HG, TMEM201, SNORD3J, SUZ12, TESK1, TRIM8, ENSG00000279613,
CRACD, NEDD8-MDP1, ENSG00000254536, BAHD1, LINC01460, AQR, PRAME-AS, AC002384.1, GPR153, ENSG00000258590, RHOA, GSTZ1, AJ239328.1, SNORD59A, GPR84, GOLGA1, ITM2C, DHRS11, PRPF38AP2, ENSG00000250485, FAM131C, RPS15P2, ENSG00000188365, ST13P4, LOC124903567,
PPP2R2B, ENSG00000235280, ENSG00000227036, AP4E1, PIGC, DMBX1, AC009034.1, RASAL3, SYTL1, AC079313.2, PSPN, AC084018.1, LOC100288637, ENSG00000259869, ARPC3, RBPMS-AS1, AL355300.1, HDAC1, EHBP1, TAGAP, C3orf49, LINC01356, MMADHC, RB1-DT, NPTX2,
GREB1L-DT, SREBF1, DPH6-DT, NDRG3, CST9, LOC100129554, AC103702.1, ZBTB12, ABCA5, SIN3B, SERP2, DDX55, TMEM170A, RPS4X, VAMP8, LINC02210-CRHR1, ZSCAN31, ARHGEF37, AL590705.1, BZW1-AS1, GOT1, OTX2P2, ENSG00000265545, CYP4F3, PAFAH1B2,
CRPPA-AS1, CCDC137P1, AC006435.3, CCDC163, MROH6, CCDC83, DDX21, UCKL1, CDK2AP1, ENSG00000213409, ENSG00000272192, AC106028.2, POP5, IL17REL, RGS9BP, WDR6, Z94721.1, AL139246.1, CHRND, USP8, DHTKD1, AC233701.1, TBL1XR1, LOC124903667, CD209,
RNU6-770P, PVALEF, IFT52, DYRK1B, QDPR, SMPD2, AL160411.1, ENSG00000280323, IGHA2, ENSG00000272721, IMMP1L, CNOT9, ENSG00000213539, SUN5, CYS1, GNAL, PKP4, VN1R32P, LOC112268270, FCRL2, AGPS-DT, ENSG00000279455, ARHGAP4, ITGB8, SNORD38B,
PLEKHA8P1, RNU5F-7P, PDGFRL, AIFM1P1, MYNN, CRISP2, EME1, FAM184A, RAF1, MOSPD1, SRRD, STIL, ENSG00000234928, PHF2, SRSF8CP, USP11, AP001160.4, MORC3, MRPL13, AC104564.4, RAC1, NAGA, BAIAP2-DT, IFI44L, ENSG00000276185,
PMF1, KAZN, OGFR, DDA1, GGA2, CYP2U1, ENSG00000273049, ATG7, DMPK, PHKG2, ENSG00000280104, RCOR3, CFAP54, NECTIN1, HYKK, TSPAN4, OLA1, ATAD3A, CFAP221, RNU6-731P, VAV2, IRF8, C1QL4, DAPK1, RNU6-1273P,
ENSG00000235957, ENSG00000232202, FURIN, PCDH15, ZFYVE16, LOC100420423, RNU6-1128P, AL035071.2, XAB2, ZNF669, SMYD4, MICAL1, ENSG00000215493, TMEM223, AC023034.2, MMP8, CDC23, SENP3, EMC2, POLR2J2-UPK3BL1, KDF1, AC008406.3, ZNF35, TREM2, WWP1-AS1,
ENSG00000250432, MIR8083, GBP1, ENSG00000253799, ARRDC3, NUP58, ENSG00000237380, PKDREJ, ENSG00000259288, ENSG00000230832, ENSG00000244627, PI4KB, ZNF467, CAPN2, BCL7B, FAM181A, FAM157A, MAGI2-AS3, UEVLD, TMEM86A, NARF, TMEM39B, PRPSAP2, BIK, OPTN,
NT5DC1, ENSG00000223653, ENSG00000272692, MEGF11, LINC00574, MMP24, ENSG00000230273, ENSG00000275437, SNORD71, FAM131C2P, TSKU-AS1, MBOAT2, DZIP3, RGS16, VTI1B, TMC6, AL135960.1, GLTP, ENSG00000280734, CIMIP2C, ST3GAL1, ENSG00000248924, AL034546.1, RN7SL30P, MTX2,
RPL9P14, ATP5MF-PTCD1, ENSG00000228305, MCMDC2, CASP14, ENSG00000250169, SIGLEC5, ASH2L, SNRPB, DCUN1D2, ZEB2, MT-TE, FAM76A, CCDC107, KCNV1, SRBD1, MIR5191, HIF1A-AS3, BORA, LILRP2, ENSG00000271109, ARPC4-TTLL3, TAS2R5, PRRT1, PPP4C,
AC068234.3, GTF2B, LPAR2, KLHL12, ENSG00000226038, NFKBIB, PTPN18, MIR34C, TDRKH, LARS2, PLXDC2, MTMR12, ENSG00000261647, AC012557.1, SNX5, LEP, IRAK2, HSDL2, ENSG00000255666, ALDH3A1, ENSG00000279704, LOC124900372, COLEC11, POMK, AL355075.3,
LRRK1, ZSCAN2, IMMT, SIRT7, AC084116.1, ENSG00000233951, LINC00951, PLEKHJ1, RNU6-202P, ENSG00000215790, POLE, DPH5-DT, KLHL36, LOC105373974, MIR181D, NOD1, CCDC63, MALL, GRK3, AC134312.3, AC005262.2, AC079174.1, SLC9D1, ZSWIM1, NPBWR2,
AC002310.2, SYNJ2BP, APBB1IP, AC113418.1, ATP6V1B1-AS1, SNAPIN, ENSG00000276412, LOC105375303, RN7SL160P, CASP1P2, ENSG00000272162, SLC9A7P1, RNU6-1276P, ENSG00000241439, TLE2, TCF3, HEG1, ZDHHC23, CTBP2P4, MIR1293, VGF, ACAD10, SCN4A, LOC105370600, TTC21B,
ENSG00000197182, ENSG00000255109, ENSG00000269590, ENSG00000250183, IRF2, ENSG00000228261, RN7SL541P, ENSG00000198106, SMIM35, ANLN, SIRT5, ENSG00000227438, AMPD2, DPEP2NB, ENSG00000279609, ENSG00000244649, B3GNT6, RNF186, ADCY4, F2, SETD3, ENSG00000223282, FHOD1, EI24P6, SCAF4,
CDC25A, FAM187A, ZFAND4, ENSG00000251508, AKR1B1, CHMP2A, ETNK1-DT, AC233702.7, NOL7, DDX41, ALDH2, LOC124902923, FANCG, LMBRD1, SLC26A9, DENND2D, ENSG00000251079, ENSG00000255872, MRPL30, DKKL1, MRC2, RNF113A, ENSG00000235159, ENSG00000232259, ENSG00000265853,
CYFIP1, ENSG00000275381, AC019209.3, AC004825.2, ZNF335, AC069234.1, LOC124902828, PRKN, ADAT1, FNBP4, RNA5SP175, WIPF3, PLEKHA2, RNU7-140P, SDHAF2, SPART, FAU, ARMCX6, LINC01169, GAL3ST1, ENSG00000234518, MFSD2A, RPL13, ENSG00000278400, KLHL35,
ENSG00000262990, LOC100419458, MC1R, SURF1, ARFGEF3, ZNF281, CNPY1, HSPD1P12, SUCLG2, ZBED5-AS1, ENSG00000280035, GRWD1, ITGA2, TBCEL, LOC124904072, COQ7, PLRG1, ENSG00000231909, ST20-MTHFS, ENSG00000259354, TMUB1, ENSG00000273734, KIF5B, AC008667.3, ACP1,
DECR2, MISP3, CARS2, TIGD1, POLDIP3, LZTFL1, DIMT1P1, SACK1E, TPK1, SKAP1, CCDC146, AC116348.3, ENSG00000250346, ZNF573, TPP2, LOC101928475, ENSG00000253853, AC008894.1, AC116609.2, CYFIP2, ZNF155, TAOK1, GSK3A, COMMD2, MRPL33,
HMOX1, ENSG00000198454, OVCA2, AL162311.3, ENSG00000238058, FABP6, ZPLD2P, ESYT2, ZBTB43, ADCYAP1R1, KIAA2012, SMIM14-DT, ENSG00000282827, MTERF2, FLRT2-AS1, SESN3, POLR3G, ARSI, CPNE2, PEBP4-AS1, DLAT, C6orf89, FLT4, AC106782.5, RPS27L,
SLC6A11, ENSG00000245958, SPEF2, MTMR8, ENSG00000251301, ENSG00000226400, TBC1D32, PPP1R14B, FOXL2NB, ENSG00000227710, LOC283683, MCHR1, POLR3DP1, GIPC1, AC011586.1, MAPKBP1, PPIB, RPL41, NTPCR, ENSG00000220666, RSPO3, MEF2D, BORCS6, AP001476.2, STAM-DT,
VWA8-AS1, SNX13, ENSG00000238268, CCDC9, ETV5, IRF3, HFM1, NDEL1, MIR7155, NOL4L, TAFA2, ENSG00000237499, MAGIX, LINC02361, LOC105372132, ENSG00000273270, MTHFR, PIK3R3, LOC124900473, ENSG00000231441, CFL1P1, ENSG00000219186, ATG4C, ENSG00000174840, KCNC4-DT,
CFAP299, ADSL, CDC25C, ENSG00000251273, TRMT61A, BMPR1AP1, FAM174C, CYTH2, ENSG00000280161, BRD3OS, CHMP4C, KLHL3, UBR4, NLGN1-AS1, GPN2, BLOC1S3, STX3, GNL3L, AL157392.3, AC004908.2, ENSG00000213740, ITGB7, CHFR, CHRM2, NDUFA2,
MYO6, SQSTM1, CLDN6, AC018730.1, APOBEC3H, MARK2P5, CDK9, GLIS2, ENSG00000237139, MARCKSL1, C1QL1, SLC30A8, C1QL1P1, DRC9, KDM2A, RNF111, ELOVL7, CHD5, MLLT11, RNA5SP146, AL662797.1, FAM25BP, PSAPL1, CAMKK2, AC093904.1,
ZNF654, ENSG00000232380, AL024474.2, NDC80, BHLHA15, MANEA-DT, FAM3B, TPM4, AC004584.1, KRT8P11, ALG13, TET3, IL33R, H1-2, AKR7A2, RPIA, SNUPN, AL356124.2, TMEM25, PRKCD, DSCAM, PHETA2, NUDT9, RAB39A, AC087752.3,
OSM, UQCRC1, FOSL2-AS1, RNVU1-34, PLEKHA5, NUFIP2, SNORD49A, LOXL2, CRYZ, RGCC, ST20, AC073263.2, UPK2, ENSG00000273674, COX7A2L, ZC3H12C, MTIF3, PISD, AC005972.3, FAT1, COL8A1, P3H2, WDFY3-AS2, DNAJB2, HIST2H2AA4,
ENSG00000254890, MED20, AC105935.1, ENSG00000235386, AC127029.2, LOC100421257, ENSG00000248503, SLAMF6, ZNF230-DT, TCF15, LOC105372107, RAET1K, SAAL1, ENSG00000224656, TGM2, CCL15, ZER1, SLC22A13, ENSG00000255885, LINC03234, AC068205.2, APRT, TEKTIP1, ASB18, ENSG00000232412,
WIZ, RNF145, AL390860.1, ENSG00000253772, RPL5P1, CLTCL1, RNU6-925P, AP003071.3, NMD3, FKBP8, TTLL13, DGCR5-1, RASSF4, LOC102723566, ELOF1, LOC105379109, BZW2, FASTKD5, TMED9, SHISA4, YWHAB, GFER, PIAS4, XPR1, AIP,
SKIC3, RBFADN, IFT25, RB1, ENSG00000237669, AC074044.1, ENSG00000273432, ENSG00000227838, ARHGEF19, GSTA4, CR382287.2, CCNF, AC116021.1, AC145285.3, NR3C2, INS-IGF2, POLR2J2, PPP1R26, WDR83OS, ENSG00000255439, ANKRD49, ENSG00000262352, SP100, ENSG00000279504, PCBP3,
USP12, CDCP1, ARID1A, FOXI1, CNTN2, RFX3, TNFAIP2, SLC71A3P, CAPN1, ENSG00000271741, DDX3Y, LINC01003, COQ3, HSD17B4, TMEM63B, SP140L, PHF7, ENSG00000270705, POC1A, SNORD38C, DDX10, ZNF12, SNX29P2, PFDN4, STK35,
AC100827.4, LINC01864, ALG11, B2M, LEMD2, ENSG00000234136, LRRC17, ENSG00000240666, RPL9, DPYD, LINC01347, PTTG1, MIR3934, KRT80, ENSG00000253603, NUP98, WSB2, AC098859.2, SCRN1, AFF3, AL731577.2, MIR1226, MIR9-1, ADSS2, ENSG00000172746,
KIAA2013P1, EFCAB7, GTF3C2-AS2, KLHL27, SMIM7, GTF3C1, SCARNA2, LINC02901, LINC02377, MIR6871, PFN2, MAMLD1, SMC6, ENSG00000251455, AC090587.2, PSEN2, MNAT1, NUP93-DT, KIT, MARCHF10-DT, KRTDAP, CD82-AS1, RCN3, KIF2A, UNC13B,
MT-RNR2, LRRC20, PHF6, FCRL4, LSP1, ENSG00000100101, ZNF385C, AC051619.6, ENSG00000234382, PRP4K, MYL12B, CYP2T1P, GMNN, ENSG00000279858, RPLP0P12, ZBTB25, TNFRSF11B, MIR4508, ADRA2A, ENSG00000224856, SNAI2, SDC1, AC011676.4, TMEM59L, MED1,
CEMIP2, MYRIP, CSK, MIR6799, GUSB, CEP164P1, ZNF587, ENSG00000224988, FAM53B, ENSG00000223714, TTLL5, AL135923.1, CCDC137, ATP5MC2, HLA-E, KCNIP4, CWC22, LOC122526780, CERS2, ENSG00000225760, CCNE1, HSPA5-DT, SNORD3G, SHOC1, TMEM273,
AC091062.1, AL353152.1, RPL26L1, GABBR2, CCL2, SLC7A5P1, ARL13B, METAP1D, MYO1A, NDUFB2-AS1, ACBD5, MPV17, RAP2C, RAB43, ETFB, LRTM1, ENSG00000249741, LOC105375924, ENSG00000273596, ENSG00000230820, DERL2, SMIM24, HIPK1-AS1, SUMO2, EIF4H,
APOBEC3B, CADM4, LINC03013, VSIG10, SOX5-AS1, PTK6, ENSG00000274086, POLD3, CD320, RSPO4, ZNF148, FLJ30679, ENSG00000254644, KANSL3, TUBB3, MTND3P19, RBIS, ENSG00000229836, ARHGEF4-AS1, ENSG00000259996, SLC2A14, SCCPDH, ENSG00000227198, MARVELD1, C2CD4C,
MIR4767, AL359764.1, SDHAP3, AC027807.2, ADD3, GLIS2-AS1, ENSG00000282508, METTL5, TRAF3IP2, DTNBP1, MYF5, SMAD3, ENSG00000214815, PLXNB3, DPYSL2, ZC3H14, AC003688.2, MORF4L2, RPS26, AC131238.1, ZNF211, SPINK9, ASPG, HIPK3, AC073283.2,
SLF2, PPME1, AC084262.1, LOC124900414, OR10K2, PPP2R2C, MIR7977, ENSG00000267265, SLC35A1, AC008750.5, KBTBD11-OT1, PDE4D-AS1, ZNF625, CASP1, C1orf94, CHD8, ENSG00000259943, LACTB2, GNPTAB, ARHGEF3, MIR4795, CHM, TIA1, UBR7, ENSG00000253395,
MIR4686, RNPEPL1, MYO10, TAF5, ANKRD17, ENSG00000219329, IL40, SYN2, RRBP1, AL359232.1, ZNF623, HOXD13, KLRG1, CLHC1, SHLD3, AXIN1, ZNF726, ENSG00000278895, HCCS, ENSG00000255221, MADD, AC022784.3, GOLGA8A, ENSG00000267581, ENSG00000231424,
AC119396.1, CCND1, LINC01201, ELN, AC105389.1, BAD, FLJ38576, PYHIN1, SLC36A3, KPNA5, RPL31P24, B4GALNT4, AC006450.2, SNORD34, ZNF143, LINC01893, FOXO4, SPATA6L, FTCDNL1, CENPN, MRGPRG, CYB5R5, ODAPH, NDUFC2-KCTD14, ZDHHC11B,
KDR, A2M-AS1, STAR, CIP2A, AL391704.2, PDCL3, RPP38, TNS4, PDCD4, TIGD4, ENSG00000271544, RPL10P15, TBX15, MRGBP, RN7SL57P, RSPH14, FAIM, TDRD10, FUNDC1, MALT1, PGBD1, APP-DT, BBS4, TVP23C, POPDC1,
KCTD13, AK6, CFH, CAMKK1, MIR6821, CCDC185, RAVER2, CRCP, TGDS, PRORP, SNCA, HBD, MCUR1, AC017083.1, IL19, MIR7152, B4GAT1-DT, ENSG00000272298, ANAPC10, ENSG00000128438, SLC25A26, CAPN5, ENSG00000181741, VEZF1, ENSG00000215440,
AL451007.2, ADM, LINC00051, CENPBD1P, ENSG00000261227, AC025265.3, ATP6V0D1-DT, FRG1, CNOT1, KCNA1, KBTBD12, ATP11C, POU4F1, ENPP2, PTPRG-AS1, DCLK3, RDX, PREX1, ATP6V1B2, LOC100421468, AL589843.1, ROM1, MAP3K7, LIN37, SIX1,
NMNAT3, MNT, UBE2V2, CERS4, IGLV3-9, MEIS3, NDUFAF4, TIMM10, SNHG17, ENSG00000279066, ENSG00000279768, LOC105376219, ADAMTS7P1, PDE4DIP, AC005537.1, ENSG00000263917, IKBKB-DT, LOC124901405, TEX15, SRCIN1, HPS5, PSMB8, PGGT1B, DLEU7-AS1, BPNT1,
ODF4, BRAP, ENSG00000267432, TLR1, ENSG00000279152, RBBP6, MYLK3, HLA-L, LOC124904535, AL353708.1, DGCR8, IFNG, TENM3, ANKRD36C, MOB3C, NIPBL, PDE2A, AAK1, AL390816.1, IDS, LRRC58, ENSG00000233825, RAVER1, MAPK1IP1L, ADAMTS18,
PIGBOS1, PCBP2-OT1, LOC124900500, ENSG00000250329, DPH5, MYZAP, ENSG00000233797, AC105219.2, DIP2C-AS2, NKAPL, ENSG00000247373, PUM3, HM13-AS1, OTOF, HSPE1P22, LIMS1-AS1, ENSG00000234636, PIGF, LRRC46, GDI1, ALDH1L1, SLC2A8, LOC101927259, PRKCI, RNA5SP21,
ENSG00000280187, MSX2, LCNL1, CHST11, AD001527.1, PLXNA4, ENSG00000237373, ENSG00000237786, WASHC3, ENSG00000230899, ENSG00000247049, CCDC102A, PKP3, RNU1-19P, ADCY7, PPP4R3A, TMEM229A, STT3B, LOC100128362, ZNF865, CDH18, RPGRIP1, AC011257.1, IQANK1, AC010201.1,
MAGI1, ENSG00000223669, EPHA6, LINC03008, ENSG00000244286, CCDC12, ZC3HAV1, ATG13, GAPDH, MIR4434, LINC01968, DSTYK, ELF3, AC025262.1, PIP4K2B, ENSG00000270494, ARHGAP8, CD300A, RPS2P20, ENSG00000186184, ENSG00000257611, CTU1, ENSG00000271949, SHCBP1, ENSG00000177776,
OSBP2, USP43, CLDND1, ENSG00000273512, MKRN4P, PRRT3, AC010618.2, AC100810.3, SUB1, ENSG00000236540, HHIP-AS1, Z97198.1, GLRX3, ENSG00000270188, SLTM, ANG, HGS, ENSG00000277577, RADIL, AL359711.2, DISP2, RPS16P4, ENSG00000248626, ENSG00000257135, ENSG00000225302,
CITED1, ZNF205, ENSG00000265179, CD8B, SMIM15, CHST15, GAL3ST3, DCK, AP001893.3, PTGDS, CBARP, ENSG00000251317, PAPOLG, CCL23, ALS2, ENSG00000250309, KIF12, ATF7IP, MIR1302-5, TMEM231, AL356489.1, AC020917.3, ZKSCAN7, LEF1-AS1, RABGAP1L-DT,
AC009041.1, AUTS2, APELA, LOC124904613, ASGR1, TCERG1, SGSM3, RPS7, TRPC7, IGLV1-47, ENSG00000234336, CD83, GNAS-AS1, CXCR4, ASPA, SERPINA7, ENSG00000175841, MIR3189, DIPK1B, LINC00703, ENSG00000263884, ENSG00000249881, AC100830.2, BOLL, STAT3,
CLPSL1, SNHG3, LINC02872, PTCH2, ENSG00000236807, SBF2, HOXD1, PANX1, GALNT4, UTP25, PRUNE2, AKT3, NCR3LG1, ENSG00000229473, SNTB2, GPX7, MYO7A, AC108002.1, CDH17, SNAI3-AS1, SNAPC2, LRRC51, CNNM2, PAX6, ENSG00000203497,
FAM149B1, AL139412.1, ENSG00000242267, AC084211.1, RNA5SP408, BX005266.1, RPAP3, HNRNPA3P12, AC016700.3, HRAS, AMN1, EDEM1, AF038458.2, ALKBH7, AL359979.1, KLK4, LAGE3, ARHGEF18, LNCTAM34A, AC084809.1, STARD8, TMEM263-DT, AL589739.1, TOMM22, DLG5,
APOBEC2, RAD21L1, TAF5LP1, SIRAL1, ENSG00000216621, AC125257.1, ENSG00000242242, RBM45, AGK, SLC22A4, PTCHD4, CYGB, ENSG00000230124, PCDH19, ENSG00000177855, AHR, IQGAP3, RNU6-781P, RAD51, RNU6-1105P, RNY4P20, HJURP, RNA5S12, PPP6R2, SEC23A,
ENSG00000251682, DLX2, SOAT1, ENSG00000250850, MTFR2, STK17A, BMPR2, GATB, FPGS, TRIM56, CCT6A, PALM2AKAP2-AS1, NEURL4, ENSG00000268107, AUH, ENSG00000260347, MIR629, ARL2, AC137834.2, NPPA-AS1, NGDN, PDXDC1, KRIT1, MRPL1, ENSG00000283228,
ITGBL1, ENSG00000215237, ENSG00000233246, PRIMA1, ATP6V0A2, ENSG00000267303, FERMT3, ENSG00000258511, ENSG00000227243, SPIN3, COL25A1, JTB, AL662844.3, MIR6090, ENSG00000271180, EML4-AS1, LRCOL1, PRKAR2A, RMND5B, GTF3A, SP9, KCNH2, COX5A, RPS5P5, AC007663.4,
PSMD10, MTG2, ERGIC3, ENSG00000228432, Z95114.4, PAFAH1B1, ENSG00000225742, ADAMTS8, TAB3, DTYMK, AC022098.4, ARHGAP29-AS1, TALDO1, PAXIP1-DT, ENSG00000148362, COPS8, ENSG00000230695, DHRS3, SNAPC3, UVRAG, PHGDH, CSF3R, HMGN4, ENSG00000241411, MYO5C,
ISCU, AC012574.1, LAG3, FNIP1, PARS2, KLHDC4, EXOC7, JOSD2, MAPDA, ENSG00000280243, ROR2, ATG14, ENSG00000256646, ENSG00000255864, STK10, OSTCP2, KRT18P55, APIP, UBAP2, PBRM1, CR559946.2, RN7SL738P, ENSG00000260302, ANKRD13B, RANGRF,
EZR, ZNF224, STK38L, FCGRT, WSCD1, ZNF672, RALGAPB, AC087627.1, CCDC124, NUDT14, ENSG00000254887, AL020994.1, ENSG00000260584, LINC01303, AC010542.4, LINC01399, ENSG00000234219, AC008115.4, CLVS2, PCM1, UBQLN1-AS1, LINC02798, ENSG00000258743, IBA57-DT, PGLS-DT,
RNA5SP404, GIMAP5, ENSG00000232605, AL353708.3, GADD45B, ENSG00000198788, STMN1, MIR1276, PSMA2P3, LINC01565, ENSG00000271335, LMO7-AS1, ENSG00000250222, SLC30A4, NACA, RNA5SP488, AP003419.3, GRIN1, LRRC37A5P, HCAR2, ENSG00000260233, HAND2-AS1, TMEM263, MSTO1, ENSG00000242736,
AL080276.2, GLI1, RNU6-118P, ENSG00000232187, STK3, ADCK5, DEXI, TTC9B, PEX12, DPM2, PPP3CC, NEUROD2, LOC124905013, GORAB, LONP1, KCTD7, MGST3, GLOD5, DAP-DT, OLFM3, PLP1, INTS8, TSPAN12, INSYN1, TMEM64,
VDAC2, PDGFB, LOC101926907, ENSG00000283618, CDH3, NPY1R, PRPF38B, CC2D2A, ENSG00000232480, ENSG00000249819, TBC1D15, CRKL, ENSG00000233962, MAGEF1, ENSG00000280032, ZNF571-AS1, CT70, CIB2, LCP2, MAN1A2, PRR23E, CHUK, YY1AP1, CYP4X1, MIR100HG,
IGDCC4, WSB1, ING3, WDR77, ENSG00000256779, NARF-AS2, HPDL, IFITM5, STX12, PAQR5, SNCAIP-AS3, DLG3, AC005586.2, CADM3, AC009704.2, ENSG00000224078, ENSG00000281548, STRIP2, PLA2G4C, ENSG00000248807, ENSG00000226668, LOC100421259, ZNF497, ENSG00000280129, KCNE1,
ENSG00000272869, MED18, AURKAIP1, CCDC40, LOC124900275, KLRG2, PVR, TEX14, CCDC30, ENSG00000229989, MED19, ENSG00000223774, ENSG00000280537, ORC1, YBX1, KCNQ5, USP42, SETMAR, ENSG00000279811, AC104472.1, LPAR1, CDON, MDN1, RCHY1, TUBB2B,
AC024651.2, ENSG00000226659, VSTM2B, SKIC2, MEGF6, AKR1A1, UXT-AS1, SNX7, CSRNP3, RNU1-2, KNG1, NTN4, FAM163A, COPS4, CHCHD10, DDX43, ENSG00000215572, TRIP6, HDAC11-AS1, ENSG00000282278, SATB1, PSMD14-DT, ARHGEF10, AC242842.1, LINC01778,
PRELID3B, ENSG00000180610, PPARGC1B, PARP8, STRN, RXRG, CD247, CLDND1-AS1, RABL2B, AP001496.1, PRKAR1A, WDR74, PAFAH2, SLC25A37, C6orf132, ENSG00000279667, AC027243.1, ENSG00000233456, SFTA2, AC246785.3, SLC22A31, GPS2, DNAH11, RN7SL381P, SH3GL3,
TPM3, TRBJ2-1, CD300LG, AL133492.1, ARMC1, LINC02125, RPL7A, TEX38, ENSG00000260664, CYP2J2, CLTC, TCOF1, ACADS, ZNF547, AC026316.2, FRAT1, AL022100.2, LINC02641, HOMER2, ENSG00000231711, LINC02175, HIGD2B, SPIN4, ZFYVE27, RNF185,
LOC107984948, ENSG00000115239, MFNG, ENSG00000279600, DDR1, ITPRID1, HTATSF1, NUTM2A-AS1, ENSG00000242660, DIXDC1, SLC27A3, DCAF1, KCNAB1-AS2, DHRS13, PPP1R3G, CCDC28A, UBAP2L, TROAP, AC004637.1, NKX6-3, ENSG00000254344, ENSG00000185168, C16orf54, SPATA33, NCBP1,
KCTD8, HDAC4-AS1, STAMBPL1, VAC14, APMAP, ENSG00000235665, RAB35, ARHGAP10, AVIL, JAK1, AC051649.1, DUOX2, TMEM126A, WDPCP, SPG21, SLC25A2, ECPAS, C8orf82, MPIG6B, LINC00869, AC016027.1, GALNT9, AL663074.1, AP001775.2, ARID3C,
BOP1, LOC124903523, ENSG00000251184, ZNF106, ENSG00000244171, RAB11FIP4, ZNF827, ENSG00000279026, ENSG00000203441, ITSN1, ENSG00000236278, PLEKHF2, SMIM10, AC018558.2, PCMTD1, ZNF143-AS1, AC093677.2, ENSG00000272888, APEX1, MIMT1, AL161669.3, CACNA1I, HPCAL4, ENSG00000277511, AHI1-DT,
CRHR1, ENSG00000248668, LYL1, LINC02008, BCAR3, ZDHHC1P1, ENSG00000267144, AC135050.5, MLH1, LINC02518, PYGO1, CD3G, LINC03053, S100Z, TCP11L2, ALPL, DNM2, SPECC1-DT, PNRC1, ATG2B, EGFL7, H2BC5, ENSG00000215900, DCST2, COX7B,
ENSG00000270069, TRAF5, LOC124900516, ENSG00000236261, RIOX2, ASPM, TACO1, RN7SL444P, ATP5MFP1, IFI6, LYZ, USP1, CZIB-DT, TRBJ2-4, CC2D1B, CIART, SOCS5P3, NLRP4, CD96, TMEM144, GTPBP2, MGAT2, EPHX4, LOC392145, ALS2CL
